Curated Gene Ontology annotations of one organism
Evidence codes: IDA direct assay; ISS sequence or structural similarity

carbohydrate catabolic process (biological process, GO:0016052)
- Swit_1693 (D-mannonate dehydratase): involved in, IDA PMID:24697546

glycerol metabolic process (biological process, GO:0006071)
- glpK (Glycerol kinase): involved in, ISS

glycerol kinase activity (molecular function, GO:0004370)
- glpK: enables, ISS

magnesium ion binding (molecular function, GO:0000287)
- Swit_1693: enables, IDA PMID:24697546

mannonate dehydratase activity (molecular function, GO:0008927)
- Swit_1693: enables, IDA PMID:24697546

Organism: Rhizorhabdus wittichii RW1
